Organism: Sus scrofa
Source: Gene Ontology annotations
Aspect: molecular function
Evidence codes: IEA electronic annotation

Genes annotated directly (1):
- RHAG (Rh associated glycoprotein): enables, IEA

Further genes annotated to more specific terms (1):
AQP8

GO term: methylammonium transmembrane transporter activity
Enables directed movement of methylammonium, CH3NH2, from one side of a membrane to the other.
Identifier: GO:0015200
Parent terms: is a amine transmembrane transporter activity
Child terms with annotated genes: methylammonium channel activity (1)
